# GLX481304

Organism: Homo sapiens
Source: Probes & Drugs

Targets (4):
- CYBB (cytochrome b-245 beta chain): biochemical pActivity 5.84
- NOX1 (NADPH oxidase 1): biochemical pActivity 4.18; cellular pActivity 4.18
- NOX3 (NADPH oxidase 3): biochemical pActivity 5.9
- NOX4 (NADPH oxidase 4): biochemical pActivity 5.78
